Organism: Danio rerio
Source: ZFIN single-gene phenotypes, by affected structure or process
Aspect: biological process

Genes whose perturbation gives this phenotype (1):
- scrt2 (scratch family zinc finger 2): (decreased process quality) knu3Tg + MO2-scrt2 ZDB-PUB-130408-9; (decreased process quality) in1Tg; knu3Tg + MO2-scrt2 ZDB-PUB-130408-9; (decreased process quality) WT + MO2-scrt2 ZDB-PUB-130408-9

Further genes annotated to more specific terms (1):
- thap11 (THAP domain containing 11)

Phenotype: regulation of neural precursor cell proliferation
Any process that modulates the frequency, rate or extent of neural precursor cell proliferation.
Identifier: GO:2000177
Parent terms: is a regulation of cell population proliferation
Regulates: regulates neural precursor cell proliferation
Child terms with annotated genes: regulation of neuroblast proliferation (1)
